# cranial cartilage

Organism: Danio rerio
Source: FishEnrichr library Phenotype GeneRIF
Set type: genes linked to the term through PubMed papers that mention both

Genes (10):
192346, dcaf7, gpc4, pcgf1, ptk2ab, scfd1, wls, wnt5b, wnt9a, zic2a
